Organism: Drosophila melanogaster
Source: Gene Ontology annotations
Aspect: biological process
Evidence codes: IBA biological aspect of ancestor; IEA electronic annotation; IMP mutant phenotype

Genes annotated directly (13):
- Ankle2 (Ankle2): acts upstream of or within, IMP PMID:31735666
- ari-1 (ariadne 1): involved in, IMP PMID:10880484
- atl (atlastin): involved in, IMP PMID:19341724; IMP PMID:19633650; IMP PMID:26906425; IBA
- jagn (jagunal): involved in, IMP PMID:17389229; IEA; IBA
- Marf (Mitochondrial assembly regulatory factor): involved in, IMP PMID:24469638
- msps (mini spindles): involved in, IMP PMID:19303437
- pcx (pecanex): involved in, IMP PMID:22190636; IBA
- ReepA (Receptor expression enhancing protein A): involved in, IMP PMID:28742022
- ReepB (Receptor expression enhancing protein B): involved in, IMP PMID:28742022
- Rtnl1 (Reticulon-like1): involved in, IMP PMID:22543973; IMP PMID:28742022
- TER94: involved in, IMP PMID:10656772
- tral (trailer hitch): involved in, IMP PMID:16256742
- wol (wollknaeuel): involved in, IMP PMID:21199819

Further genes annotated to more specific terms (32):
CG32022 EMC5 CG16865 EMC1 Kr-h2 CG10674 TRAM CG9853 fan EMC6 EMC10 Rtnl2 EMC7 Lnpk CG17593 EMC2B CG6527 Sec20 Arl6IP1 CG7215 EMC4 EMC2A sws Msp300 EMC3
CG5539 Bsg CG1598 CG1371 Vap33 CG30177 EMC8-9

GO term: endoplasmic reticulum organization
A process that is carried out at the cellular level which results in the assembly, arrangement of constituent parts, or disassembly of the endoplasmic reticulum.
Identifier: GO:0007029
Synonyms: endoplasmic reticulum organisation; ER organisation
Parent terms: is a organelle organization; part of endomembrane system organization
Child terms with annotated genes: endoplasmic reticulum membrane fusion (3); protein insertion into ER membrane (18); endoplasmic reticulum localization (3); endoplasmic reticulum tubular network organization (9); endoplasmic reticulum membrane organization (10)
